Set: 19880498-TableS5
Species: Homo sapiens
Database: Harmonizome dataset GeneSigDB Published Gene Signatures
Study: PMID:19880498
Link: http://genesigdb.org/genesigdb/signaturedetail.jsp?signatureId=19880498-TableS5
Set type: PubMedID
Association: gene-PubMedID associations by PubMedID of publication reporting gene signature
Measurement: association by data aggregation

Genes (18):
TNFSF4 MYBL2 PHLDB2 DTX1 BAALC E2F8 IRAK3 KCNK12 EPB41L2 OPN3 MTCL1 CDC42EP3 KLF4 PARP15 CD99 PALS2 IRF4 LPAR6
